GO term: lagging strand elongation
Species: Gallus gallus
Database: Gene Ontology annotations
Description: The process in which an existing DNA strand is extended in a net 3' to 5' direction by activities including the addition of nucleotides to the 3' end of the strand, complementary to an existing template, as part of DNA replication. Lagging strand DNA elongation proceeds by discontinuous synthesis of short stretches of DNA, known as Okazaki fragments, from RNA primers; these fragments are then joined by DNA ligase. Although each segment of nascent DNA is synthesized in the 5' to 3' direction, the overall direction of lagging strand synthesis is 3' to 5', mirroring the progress of the replication fork.
Identifier: GO:0006273
Parent terms: is a DNA strand elongation involved in DNA replication
Child terms with annotated genes: DNA replication, Okazaki fragment processing (2)
Aspect: biological process
Evidence codes: IBA biological aspect of ancestor

Genes annotated directly (3):
- LIG1 (DNA ligase 1): involved in, IBA
- LIG3 (DNA ligase 3): involved in, IBA
- POLA1 (DNA polymerase alpha 1, catalytic subunit): involved in, IBA

Further genes annotated to more specific terms (1):
- DNA2 (DNA replication helicase/nuclease 2)
